# mRNA 3'-UTR AU-rich region binding

Organism: Bos taurus
Source: Gene Ontology annotations
Aspect: molecular function
Evidence codes: IBA biological aspect of ancestor; IEA electronic annotation; ISS sequence or structural similarity

Binding to a region containing frequent adenine and uridine bases within the 3' untranslated region of a mRNA molecule or in pre-mRNA intron. The ARE-binding element consensus is UUAUUUAUU. ARE-binding proteins control the stability and/or translation of mRNAs.

Genes annotated directly (9):
- ARID5A (AT-rich interaction domain 5A): enables, ISS
- DHX36 (DEAH-box helicase 36): enables, ISS; IEA
- EXOSC8 (exosome component 8): enables, IBA
- EXOSC9 (exosome component 9): enables, IBA; IEA
- FXR1 (FMR1 autosomal homolog 1): enables, IEA; ISS
- NUDT21 (nudix hydrolase 21): enables, IEA; ISS; IBA
- ZC3H12A (zinc finger CCCH-type containing 12A): enables, ISS; IEA
- ZFP36 (ZFP36 ring finger protein): enables, IEA; ISS; IBA
- ZFP36L2 (ZFP36 ring finger protein like 2): enables, IBA; IEA

Genes annotated directly: enables, IEA (9):
- EXOSC4 (exosome component 4)
- ELAVL1 (ELAV like RNA binding protein 1)
- AGO2 (argonaute RISC catalytic component 2)
- TIA1 (TIA1 cytotoxic granule associated RNA binding protein)
- ELAVL4 (ELAV like RNA binding protein 4)
- MEX3D (mex-3 RNA binding family member D)
- ZFP36L1 (ZFP36 ring finger protein like 1)
- APOBEC1 (apolipoprotein B mRNA editing enzyme catalytic subunit 1)
- ILF3 (interleukin enhancer binding factor 3)

Identifier: GO:0035925
Synonyms: adenylate/uridylate-rich element binding; mRNA 3'-UTR adenylate/uridylate-rich element binding
Parent terms: is a mRNA 3'-UTR binding
